GO term: yolk granule
Species: Caenorhabditis elegans
Database: Gene Ontology annotations
Description: Discrete structures that partition the water-insoluble portion of the yolk of oocytes and ova, which may or may not be membrane enclosed.
Identifier: GO:0042718
Parent terms: is a cellular anatomical structure; part of yolk
Aspect: cellular component
Evidence codes: IDA direct assay

Genes annotated directly (4):
- vit-2 (Vitellogenin-2): located in, IDA PMID:10419689; IDA PMID:15456850
- cpz-1 (Cathepsin Z-1): located in, IDA PMID:16857685
- cpl-1 (Cathepsin L-like): located in, IDA PMID:15456850; IDA PMID:16857685
- cpi-2 (Cystatin cpi-2): located in, IDA PMID:16857685
